OMG (Homo sapiens): relations recorded in MSigDB transcription factor motif sets

OMG has its expression controlled by FOXA1; FOXJ1; FOXO4; HMX1; JUN; LEF1; MAFG; MEF2A; MYB; MYOD1; NFE2; NFE2L1; PITX2; POU2F1; REPIN1; REST; RUNX2; TAL1; TCF3; ZEB1.